# recycling endosome membrane

Organism: Gallus gallus
Source: Gene Ontology annotations
Aspect: cellular component
Evidence codes: IBA biological aspect of ancestor; IEA electronic annotation; ISS sequence or structural similarity

The lipid bilayer surrounding a recycling endosome.

Genes annotated directly (4):
- ARF6 (ADP ribosylation factor 6): is active in, IBA | located in, ISS; IEA
- SCAMP3 (secretory carrier membrane protein 3): is active in, IBA
- SCAMP4 (secretory carrier membrane protein 4): is active in, IBA
- SNX18 (sorting nexin 18): is active in, IEA

Genes annotated directly: is active in, IBA | located in, IEA (6):
- RAB11FIP3 (RAB11 family interacting protein 3)
- LOC107049991 (EH domain-containing protein 2-like)
- EHD4 (EH domain containing 4)
- LZTR1 (leucine zipper like transcription regulator 1)
- EHD3 (EH domain containing 3)
- RAB11FIP4 (RAB11 family interacting protein 4)

Genes annotated directly: located in, IEA (45):
- A0A8V0YC00
- A0A8V0Z084
- A0A8V0ZAK7
- A0A8V1ABB1
- ABCB11 (ATP binding cassette subfamily B member 11)
- ATG9A (autophagy related 9A)
- ATP11B (ATPase phospholipid transporting 11B (putative))
- ATP13A3 (ATPase 13A3)
- ATP13A4 (ATPase 13A4)
- ATP9A (ATPase phospholipid transporting 9A (putative))
- CATSPER4 (cation channel sperm associated 4)
- CFTR (cystic fibrosis transmembrane conductance regulator)
- CMTM6 (CKLF like MARVEL transmembrane domain containing 6)
- ENTREP1 (endosomal transmembrane epsin interactor 1)
- FZD7 (frizzled class receptor 7)
- INPP4A (inositol polyphosphate-4-phosphatase type I A)
- LAMP5 (lysosomal associated membrane protein family member 5)
- MICALL1 (MICAL like 1)
- NDRG1 (N-myc downstream regulated 1)
- NEU3 (neuraminidase 3)
- PACSIN2 (protein kinase C and casein kinase substrate in neurons 2)
- PLEKHB2 (pleckstrin homology domain containing B2)
- RAB11AL (RAB11A like member RAS oncogene family)
- RAB11FIP1 (RAB11 family interacting protein 1)
- RAB11FIP2 (RAB11 family interacting protein 2)
- RAB12 (RAB12, member RAS oncogene family)
- RAB17 (RAB17, member RAS oncogene family)
- RAB8B (RAB8B, member RAS oncogene family)
- RAC1 (ras-related C3 botulinum toxin substrate 1 (rho family, small GTP binding protein Rac1))
- RAP2A (RAP2A, member of RAS oncogene family)
- RAP2B (RAP2B, member of RAS oncogene family)
- SCAMP5 (secretory carrier membrane protein 4)
- SLC1A1 (solute carrier family 1 member 1)
- SLC26A7 (solute carrier family 26 member 7)
- SLC30A10 (solute carrier family 30 member 10)
- SLC31A1 (solute carrier family 31 member 1)
- SLC9A3 (solute carrier family 9 member A3)
- SLC9A5 (solute carrier family 9 member A5)
- SLC9A6 (solute carrier family 9 member A6)
- SLC9A7 (solute carrier family 9 member A7)
- SLC9A9 (solute carrier family 9 member A9)
- STX11 (syntaxin 11)
- STX12 (syntaxin 12)
- VTI1B (vesicle transport through interaction with t-SNAREs 1B)
- ZDHHC2 (zinc finger DHHC-type containing 2)

Genes annotated directly: located in, IEA; ISS (4):
NTRK1, WASHC1, RAB11A, SORL1

Genes annotated directly: located in, ISS; IEA (9):
- ABHD17B (abhydrolase domain containing 17B)
- ABHD17C (abhydrolase domain containing 17C)
- DYNC1LI1 (dynein cytoplasmic 1 light intermediate chain 1)
- NSG1 (neuronal vesicle trafficking associated 1)
- PDLIM4 (PDZ and LIM domain 4)
- RAB10 (RAB10, member RAS oncogene family)
- RAB8A (RAB8A, member RAS oncogene family)
- STX10 (syntaxin 10)
- ZFYVE27 (zinc finger FYVE-type containing 27)

Identifier: GO:0055038
Parent terms: is a endosome membrane; part of recycling endosome
